# positive regulation of NF-kappaB transcription factor activity (GO:0051092)

Organism: Rattus norvegicus
Source: miEAA, GO Annotations indirect mature

microRNAs (19):
- rno-miR-199a-5p
- rno-miR-27a-3p
- rno-miR-195-5p
- rno-miR-221-5p
- rno-miR-132-3p
- rno-miR-203a-3p
- rno-miR-378a-5p
- rno-miR-21-5p
- rno-miR-124-3p
- rno-miR-181c-5p
- rno-miR-144-3p
- rno-miR-146a-5p
- rno-miR-98-5p
- rno-miR-378a-3p
- rno-miR-344b-1-3p
- rno-miR-29a-3p
- rno-miR-351-3p
- rno-miR-17-5p
- rno-let-7a-5p
